GO term: regulation of gluconeogenesis
Species: Sus scrofa
Database: Gene Ontology annotations
Description: Any process that modulates the frequency, rate or extent of gluconeogenesis, the formation of glucose from noncarbohydrate precursors, such as pyruvate, amino acids and glycerol.
Identifier: GO:0006111
Parent terms: is a regulation of glucose metabolic process; is a regulation of carbohydrate biosynthetic process
Regulates: regulates gluconeogenesis
Child terms with annotated genes: negative regulation of gluconeogenesis (12); positive regulation of gluconeogenesis (9)
Aspect: biological process
Evidence codes: IBA biological aspect of ancestor; IEA electronic annotation; ISS sequence or structural similarity

Genes annotated directly (4):
- FBP1 (fructose-bisphosphatase 1): involved in, ISS; IEA
- GNMT (glycine N-methyltransferase): involved in, IBA
- OGT (O-linked N-acetylglucosamine (GlcNAc) transferase): involved in, IEA; ISS
- TCF7L2 (transcription factor 7 like 2): involved in, IBA

Genes annotated directly: involved in, IEA (5):
- ACADM (acyl-CoA dehydrogenase medium chain)
- CRY1 (cryptochrome circadian regulator 1)
- DGKQ (diacylglycerol kinase theta)
- PDK2 (pyruvate dehydrogenase kinase 2)
- ZNF692 (zinc finger protein 692)

Further genes annotated to more specific terms (19):
C1QTNF12, C1QTNF3, CREB1, CTDSPL2, EP300, ERFE, FOXO1, GCG, INS, KAT2A, MTCL2, NNMT, NR0B1, PPARGC1A, PRKAG1, PRKAG3, SIK1, SIRT6, USP7
